Kinase: LIMK2 (LIM domain kinase 2)
Organism: Homo sapiens
Source: KEA3, BioGRID 2021 library
Content: binding partners from BioGRID

Interacting proteins (42):
ATP1A1 ATP5F1E ATP5MK BAG2 CALU CDK4 CECR2 CFL1 DNAJA1 DNAJA2 EEF2 EMD FBXO7 FKBP5 H1-1 HIPK3 HNRNPLL HSP90AA1 HSP90B1 HSPB1 LIMK1 LIMK2 LMNA MBP MYC
NF1 NOTCH1 PLEKHA4 RCN1 RCN2 ROCK1 RPS6KA1 RUVBL2 SLC18A1 SLC25A1 SLC25A13 SLC25A22 TRIM35 TTC1 TUBA4A UBB UNC119
